Organism: Drosophila melanogaster
Source: FlyBase phenotype annotations (phenotypic class, or the anatomical structure affected)

Genes whose perturbation gives this phenotype (4):
- dom (domino): dom<k08108> PMID:9335599
- dsl (diskless): dsl<m137> (larval stage) PMID:6813163; dsl<g30> (larval stage) PMID:6813163; dsl<k43> (larval stage) PMID:6813163; 1 more
- l(2)gd1 (lethal (2) giant discs 1): l(2)gd1<1> PMID:9335602
- pnut (peanut): pnut<XP> PMID:8181057

Further genes annotated to more specific terms (14):
- eyg (eyegone)
- l(1)dd3 (lethal (1) discs degenerate 3)
- Oda (Ornithine decarboxylase antizyme)
- ida
- Awh (Arrowhead)
- Scr (Sex combs reduced)
- mxc (multi sex combs)
- l(1)air6 (lethal aberrant immune response 6)
- Ser (Serrate)
- Raf (Raf oncogene)
- mr (morula)
- RecQ4 (RecQ4 helicase)
- N (Notch)
- mTor (mechanistic Target of rapamycin)

Phenotype: imaginal ring
A ring shaped structure in the larva that gives rise to part of the adult.
Identifier: FBbt:00001834
Parent terms: is a larval imaginal tissue
Child terms with annotated genes: salivary gland imaginal ring (12); foregut imaginal ring (4); larval hindgut imaginal ring (3)
